GO term: broad specificity oxidative DNA demethylase activity
Species: Mus musculus
Database: Gene Ontology annotations
Description: Catalysis of the reaction: a methylated nucleobase within DNA + 2-oxoglutarate + O2 = a nucleobase within DNA + formaldehyde + succinate + CO2. Catalyzes oxidative demethylation of the DNA base lesions N1- methyladenine, N3-methylcytosine, N1-methylguanine, and N3- methylthymine. Can also act of RNA.
Identifier: GO:0035516
Synonyms: 2-oxoglutarate-dependent DNA demethylase
Parent terms: is a 2-oxoglutarate-dependent dioxygenase activity; is a DNA demethylase activity
Aspect: molecular function
Evidence codes: EXP inferred from experiment; IBA biological aspect of ancestor; IDA direct assay; IEA electronic annotation; IMP mutant phenotype; ISO sequence orthology; ISS sequence or structural similarity

Genes annotated directly (5):
- Alkbh1 (alkB homolog 1, histone H2A dioxygenase): enables, IDA PMID:27027282; IEA; ISS; IBA; 1 more
- Alkbh2 (alkB homolog 2, alpha-ketoglutarate-dependent dioxygenase): enables, IDA PMID:16174769; EXP PMID:16642038; IMP PMID:18519673; IEA; 3 more
- Fto (FTO alpha-ketoglutarate dependent dioxygenase): enables, IDA PMID:18775698; IEA; IBA; ISO
- Alkbh4 (alkB homolog 4, lysine demethylase): enables, IDA PMID:30982744
- Alkbh3 (alkB homolog 3, alpha-ketoglutarate-dependent dioxygenase): enables, IDA PMID:16174769; IEA; ISS; ISO
